pyridoxal oxidase activity
Rattus norvegicus, Gene Ontology annotations

Catalysis of the reaction:  pyridoxal + H2O + O2 = 4-pyridoxate + H+ + H2O2.

Identifier: GO:0004732
Parent terms: is a aldehyde oxidase activity
Aspect: molecular function
Evidence codes: IEA electronic annotation; ISO sequence orthology; ISS sequence or structural similarity

Genes annotated directly (1):
- Aox1 (aldehyde oxidase 1): enables, IEA; ISS; ISO
